microRNA set: Myc
Species: Mus musculus
Database: miEAA, NPInter mature

microRNAs (22):
mmu-miR-148a-3p, mmu-miR-449b, mmu-miR-449c-5p, mmu-miR-16-1-3p, mmu-miR-34b-3p, mmu-miR-101a-3p, mmu-miR-1961, mmu-miR-22-3p, mmu-miR-1969, mmu-miR-1954, mmu-miR-135a-5p, mmu-miR-327, mmu-miR-709, mmu-miR-34c-3p, mmu-miR-127-3p, mmu-miR-345-3p, mmu-miR-450b-3p, mmu-miR-135b-5p, mmu-miR-671-3p, mmu-miR-34a-5p, mmu-miR-98-5p, mmu-miR-449a-5p
